# oxidised low-density lipoprotein particle receptor activity

Organism: Rattus norvegicus
Source: Gene Ontology annotations
Aspect: molecular function
Evidence codes: ISO sequence orthology

Combining with an oxidised low-density lipoprotein particle and delivering the oxidised low-density lipoprotein particle into the cell via endocytosis.

Genes annotated directly (3):
- Cd36 (CD36 molecule): enables, ISO
- Cd36l1 (CD36 molecule like 1): enables, ISO
- LOC134486712 (platelet glycoprotein 4-like): enables, ISO

Identifier: GO:0150025
Synonyms: ox-LDL particle receptor activity; oxidised LDL particle receptor activity; oxidized LDL particle receptor activity; oxidized low-density lipoprotein particle receptor activity; oxLDL particle receptor activity
Parent terms: is a lipoprotein particle receptor activity
